Organism: Homo sapiens
Source: miEAA, GO Annotations indirect mature

microRNAs (14):
hsa-miR-124-3p hsa-miR-193b-3p hsa-miR-34a-5p hsa-miR-218-5p hsa-miR-7-5p hsa-miR-138-2-3p hsa-miR-769-5p hsa-miR-205-3p hsa-let-7b-5p hsa-miR-615-3p hsa-miR-28-5p hsa-miR-877-3p hsa-miR-607 hsa-miR-6895-3p

microRNA set: pericentric heterochromatin formation (GO:0031508)
